# primary ovarian insufficiency 13

Organism: Danio rerio
Source: Alliance of Genome Resources disease annotations
Evidence codes: IEA electronic annotation

A primary ovarian insufficiency that has material basis in homozygous mutation in the MSH5 gene on chromosome 6p21.

Associated genes (1):
- msh5 (mutS homolog 5): implicated via orthology, IEA based on MSH5 (Hsa), Msh5 (Mmu)

Identifier: DOID:0080870
Synonyms: POF13; premature ovarian failure 13
Parent terms: is a autosomal recessive disease; is a primary ovarian insufficiency
